Transcription factor: ZNF660 (zinc finger protein 660)
Species: Homo sapiens
Database: ChEA3 tissue library, colon
Content: genes co-expressed with the factor in samples of this tissue

Co-expressed genes (300):
ZNF829, FAM186A, DMC1, CCDC38, TP63, CYP4F8, FAM227A, SLC36A2, NPAP1, SNTN, RP11-169L17.3, FRK, CCDC144A, CYP46A1, ADAM32, INTU, RP5-1000K24.2, CCDC122, RP11-266L9.1, CFAP251, ZSCAN30, FGF13, RP11-483G21.3, HTN1, DYNAP,
CFAP74, RHD, KIAA1210, ZNF382, OR11A1, KYNU, PLA2G2C, RGSL1, RP13-130D24.1, GALR1, CFAP92, TCTN1, EYS, RP11-307A17.2, KIR3DX1, RP11-77H9.1, SSTR2, TTC7B, RP11-624J6.2, WHAMMP3, DNAJB7, CFAP69, ASB18, TPTE2P2, SPATA6L,
GSTT4, FAM241A, SLC19A4P, ASPA, NTRK3, CNR2, SULT1C5P, CYB5R5, ZBTB8B, CACNA1A, PLEKHA5, TPH2, ARHGAP28, KIF6, SPTLC3, RORB, TSPAN10, RP11-304C16.3, ZNF562, KLRD1, SCD5, ANKRD20A3P, PDE11A, FBXW12, CLN5,
CFAP97D1, CTD-2554C21.2, FAM74A4, AP002962.1, MYLK3, TOGARAM2, GRM1, DENND2C, LDHAL6CP, KCNB1, MIPOL1, SLC1A6, OR9K1P, MTO1, PCDHA4, AC008132.13, POU5F2, CACNG8, SHISA9, ZNF500, TMEM213, SHC4, FAM228B, SLC7A14, NBEAP1,
NANOGP1, TCAF2, RP1L1, CTC-539A10.7, SCRG1, C1orf141, SLFN12L, ZKSCAN3, C1orf87, TRAPPC3L, ZNF445, ZNF383, FBXO15, IQCF3, UNC80, ZNF559, PGBD2, WDPCP, ERVW-1, BSND, WTIP, CFAP221, EFCAB6, TERB1, FTO,
OR52A5, MAGI2, RP11-354K4.1, ZIK1P1, GDF5-AS1, FAM221B, RP11-749H20.3, SLITRK5, KCNV1, HSP90AB7P, ZNF527, CA14, ACBD7, RP11-386I23.1, ZC3H11D, LAMB4, KLF8, SRD5A1, RP11-597D13.7, ZFP82, PXMP4, AKR1B15, CCDC30, SUCLG2P4, CYP1A2,
HNRNPA1P54, CCL16, CSMD3, LRTM3, PGBD4, NME7, PLEKHD1, ZNF891, UNC13C, GBP6, WHAMMP2, NANOG, RPAP2, SLC30A8, TMC2, LCLAT1, USP8, RP5-859M6.1, SERPINB10, ZNF430, PPP5D1P, HTN3, RP11-203I2.2, ZNF480, ZNF774,
OR13C2, PMCHL2, SLC4A8, ADAM29, ZNF37A, BEND2, OPRM1, OLA1P3, FAM47E, KIAA2012, ZNF101, AP006285.1, AP006285.2, ZNF37BP, SLC35E3, MTCO1P43, PARP15, RP11-58E21.1, NXNL2, ZNF333, CACNB4, ZNF26, CEP41, ORC4, ASB3,
SRGAP1, MCF2L2, MTRFR, RP11-139G7.1, RP11-74M13.4, DRAXIN, CCDC144BP, RAX2, XKR5, RPSAP21, TMPRSS11B, NEK5, ARMS2, NEDD4, AP4S1, TRPM3, ZDHHC15, ZNF530, CCDC169, SAG, TRMT9B, NPFFR1, CRPPA, SNX31, WDR17,
KCNMB3, RGR, ATXN3, PKD1L2, GTF2IP11, A2ML1, AC073333.1, RPS6KA5, ZFP42, AC027612.3, C2orf81, TIGD1, C10orf67, OR7D2, TEX9, RIPPLY3, ZNF726, ZNHIT3, METTL8, CDH18, MYCBPAP, TRIM64B, L2HGDH, POLN, CHRNB4,
FUT2BP, EPPIN, CCDC125, DRC8, RAD51D, ZNF667, GRM7, HYDIN, STK33, AMD1P4, CYP4Z1, ZNF426, BBIP1, MYO15A, RP11-346I3.2, OPA3, ZNF765, ZNF626, P2RX5-TAX1BP3, PLEKHA1, RP11-809N15.3, HELB, ZNF225, GTF2IP7, TMEM116,
ANKRD20A19P, FOXL2NB, SEC14L6, AS3MT, NEGR1, ZNF850, ZNF529, RPS4XP5, OR4K2, PUS7L, RSKR, XRCC2, RP11-678L1.1, RILPL1, CYSLTR1, STMND1, NFX1, METTL6, ZNF826P, ZNF780A, TSHB, PAAF1, RP11-481N16.1, YWHAQP5, RNF115
